PFOCR Pathway Figure Associations 2024
Organism: Homo sapiens
Source: Harmonizome
Sets of genes/proteins extracted from pathway figures in research publications using optical character recognition, updated for 2024

PMC1315902__F2: C2, FEN1, PCNA
  Multiple roles for kinases in DNA replication (Pathway Figure Optical Character Recognition, )
PMC3205804__F2: ATG13, IMPACT, IRS1, MTOR, RHEB
  From a physiological point of view, exfoliated epithelial cells resulting from nutritional induction or mild stress are in anoikis by activating a survival mechanism partly using the molecular paths of macroautophagy (Pathway Figure Optical Character Recognition, )
PMC2593023__F1: BRAF, CXCR2, EBP, IGFBP7
  Unexpected pieces to the senescence puzzle (Pathway Figure Optical Character Recognition, )
PMC3059896__F2: ADAM18, CFP, FANCC, RAX2
  Genetics and molecular pathology of Stargardt-like macular degeneration (Pathway Figure Optical Character Recognition, )
PMC2432088__F1: CTNNB1, GSK3B, RHO
  WNT SIGNALING PATHWAY: AGING GRACEFULLY AS A PROTECTIONIST? (Pathway Figure Optical Character Recognition, )
PMC10669090__F2: CP, IGF1, RUNX2, SOST
  The influence of risk factors on the formation of peak bone mass (Pathway Figure Optical Character Recognition, )
PMC10861954__F4: ATF4, ATF6, EIF2A, TRAF2
  Apoptosis and Inflammatory Signal Pathways Associated with Unremitted ER Stress and UPR (Pathway Figure Optical Character Recognition, )
PMC10957658__F1: COCH, MT-CO1, LTA, PGF
  AA metabolism (Pathway Figure Optical Character Recognition, )
PMC2242820__F5: KERA, MTA3
  Modeling Cancer Progression via Pathway Dependencies (Pathway Figure Optical Character Recognition, )
PMC1847591__F1: CYP3A4, CYP7A1, SULT2A1
  Drugs that regulate hepatic bile acid and other organic solute uptake, synthesis, detoxification and secretion (Pathway Figure Optical Character Recognition, )
PMC10564417__F7: RUNX2, SMAD2, SMAD3, SMAD4
  Schematic diagram showing the proposed mechanisms by which exosomal miR-486-5p derived from M2 macrophages regulates the osteogenic and adipogenic differentiation of BMMSCs (Pathway Figure Optical Character Recognition, )
PMC10751873__F5: E2F3, PICALM, RAP1A, SRSF6
  CRNDE: A Pivotal Oncogenic Long Non-Coding RNA in Cancers (Pathway Figure Optical Character Recognition, )
PMC1770611__F2: APC, CDH1, CTNNB1
  Axin in Wnt signalling (Pathway Figure Optical Character Recognition, )
PMC2678157__F9: HSD11B2, HSD17B3, HSD3B7, STAR
  The steroid synthesis pathway showing genes regulated in this study (Pathway Figure Optical Character Recognition, )
PMC11202427__F1: ISL1, SMAD1, SMAD4, SMAD5
  BMP pathway in cardiomyocyte differentiation (Pathway Figure Optical Character Recognition, )
PMC140043__F8: LTA, LTB, LTBR, RELA, RELB, TNF
  RelB is required for Peyer's patch development: differential regulation of p52-RelB by lymphotoxin and TNF (Pathway Figure Optical Character Recognition, )
PMC2684375__F1: CNP, GC, RHO
  Factors involved in the regulation of corporal smooth muscle tone (Pathway Figure Optical Character Recognition, )
PMC1855990__F2: CREBBP, KIT
  Identification of Key Processes Underlying Cancer Phenotypes Using Biologic Pathway Analysis (Pathway Figure Optical Character Recognition, )
PMC11019011__F5: DKK1, IL18, IL6, NFATC1, RUNX2
  Traditional Chinese medicine in osteoporosis: from pathogenesis to potential activity (Pathway Figure Optical Character Recognition, )
PMC11106351__F9: DRD1, ISG15, LHB, STAT1
  Anti-hepatitis B virus mechanism of dopamine (Pathway Figure Optical Character Recognition, )
PMC2674698__F1: ARSA, GALC, GM2A, HEXA
  Structures and metabolic pathway of gangliosides () (Pathway Figure Optical Character Recognition, )
PMC2584809__F6: CADPS, DBH, NPY, PNMT, SNAP25, TH
  Schematic model illustrating constitutive vs (Pathway Figure Optical Character Recognition, )
PMC10242764__F5: C2, C3, C5, C6, C7, C9
  Construction of drug-compound-target-pathway network (Pathway Figure Optical Character Recognition, )
PMC11101339__F4: KRAS, MTOR, RALGDS
  KRAS pathway and KRAS inhibitors (Pathway Figure Optical Character Recognition, )
PMC11175075__F1: LOX, MYB, MYC
  Jasmonic Acid on Stress Response and Quality Formation in Vegetable Crops and Their Underlying Molecular Mechanisms (Pathway Figure Optical Character Recognition, )
PMC10216802__F2: RHOA, ROCK1, ROCK2, TLR4, TNF
  LPS (TLR4)-mediated inflammation and its interplay with RhoA activation and the downstream ROCK signaling pathways (Pathway Figure Optical Character Recognition, )
PMC239898__F6: ELK1, FSHR, GNRHR
  Activation of the MAPK signaling pathway by FSH, ATP and GnRH in ovarian cancer (Pathway Figure Optical Character Recognition, )
PMC1955758__F2: BAD, BAX, FADD, FAS, RNASE1, RNASEL
  How both apoptotic death and immunity may be triggered by dsRNA (Pathway Figure Optical Character Recognition, )
PMC10301361__F4: IRF3, MAVS, TBK1
  Involvement of the cytoskeleton in the immune response to viral infections (Pathway Figure Optical Character Recognition, )
PMC10530615__F1: PPAT, PPCDC, PPCS
  Starving the Beast: Limiting Coenzyme A Biosynthesis to Prevent Disease and Transmission in Malaria (Pathway Figure Optical Character Recognition, )
